Afibrinogenemia
Homo sapiens, Enrichr library Rare Diseases AutoRIF ARCHS4 Predictions

Set type: genes associated with a disease
Resource: https://amp.pharm.mssm.edu/geneshot/

Genes (200):
A1CF, A2M, AADAC, ABCB11, ABCB4, ABCC6, ABCG5, ABCG8, ACAA1, ACOT12, ACOX2, ACSM2A, ACSM2B, ACSM5, ADH1A, ADH1C, ADH4, ADH6, AFM, AGT, AGXT, AGXT2, AHSG, AKR1C4, ALB,
ALDH4A1, AMBP, AMDHD1, ANG, ANGPTL3, AOX1, APCS, APOA2, APOA5, APOC1, APOC2, APOC3, APOC4-APOC2, APOF, APOH, APOM, ARG1, ASGR1, ASGR2, ASL, BAAT, BHMT2, C1RL, C1S, C2,
C3, C3P1, C4A, C4B, C4BPA, C4B_2, C5, C6, C8A, C8B, C9, CES1, CFB, CFH, CFHR2, CFHR3, CFHR4, CFHR5, CFI, CIDEB, CP, CPB2, CPN1, CYP27A1, CYP2A6,
CYP2C18, CYP2C8, CYP2C9, CYP2D6, CYP2E1, CYP4A11, CYP4A22, CYP4F12, CYP4F2, CYP4F3, CYP8B1, DPYS, EHHADH, ENTPD5, EPHX1, F11, F12, F13B, F2, F5, F7, F9, FABP1, FGA, FGB,
FGG, FGL1, FMO3, FMO5, FTCD, G6PC1, GCKR, GJB1, GLYCTK, GYS2, H6PD, HAO1, HAO2, HGD, HGFAC, HNF4A, HNMT, HP, HPD, HPN, HPR, HPX, HRG, HSD17B6, HYAL1,
IL13RA1, INHBC, ITIH1, ITIH2, ITIH3, ITIH4, KNG1, LRG1, MAT1A, MBL2, MLXIPL, MST1, MST1P2, MTND4P20, NAT2, NR1H4, NR1I2, NUCB1, ORM1, ORM2, OTC, PAH, PCK1, PCK2, PGLYRP2,
PLA2G12B, PLG, PLGLB2, PON1, POR, PROC, PRODH2, PROS1, RBP4, RBP5, RGN, RP11-903H12.5, RP4-608O15.3, RP5-966M1.6, SAA4, SDS, SEC16B, SELENOP, SEMA4G, SERPINA1, SERPINA11, SERPINA4, SERPINA7, SERPINC1, SERPIND1,
SERPINF2, SLC22A1, SLC22A7, SLC25A47, SLC28A1, SLC2A2, SLC38A3, SLC39A14, SLCO1B1, SLCO2B1, SMLR1, SNTB1, TDO2, TF, TMBIM1, TMPRSS6, TMT1A, UGT1A3, UGT1A4, UGT2B10, UGT2B4, UGT2B7, UROC1, VNN1, VTN
